proton-transporting V-type ATPase complex assembly (GO:0070070)
Mus musculus, miEAA, GO Annotations indirect mature

microRNAs (4):
- mmu-miR-7b-5p
- mmu-miR-26a-5p
- mmu-miR-329-3p
- mmu-miR-362-3p
